# gga-let-7a-2-3p

Organism: Gallus gallus
Source: miRDB v6.0
Method: targets predicted by MirTarget, scored from 50 to 100; a score above 80 is most likely real

Predicted targets, score 80 to 90 (207):
ATAD2B SEPTIN7 ARID1B CLPTM1L ACOT11 P4HB KCNQ2 NAXD TMEM161B RFX7 ZIC2 MEGF11 KLF9 SOX2 AP2M1 IRS4 NPAT ONECUT2 SLC39A9 KIAA1217 UBE2G1 CACNA2D1 GTF2A1 THAP5 RGL4
RALBP1 MVB12B SELENOP1 RPL35A CACNA1C ANXA11 PDE10A FAM49B FGFR2 NKIRAS1 EPCAM SHROOM3 PITPNM3 HMGCS1 NAA16 RAB5C STXBP5L AKAP11 PRDM1 PIM3 NUP54 FGF7 RNPS1 ANKRD13C ZCCHC24
HIVEP1 RHPN1 CLEC16A CEP44 XIRP1 SEMA5B JAZF1 SLU7 MTDH ACBD3 CLK4 FBRSL1 NDUFAF4 ULK1 ERBIN XIRP2 BRPF3 CREB5 CRMP1 ATP2A2 SORCS3 NRG4 PABIR2 E2F8 ZNF469
DDRGK1 ABCD3 SLC38A11 NKTR ADAMTS5 ANKS1A ATP1B1 PPP1R8 GPR6 RBM27 KIF13A FGD3 VPS13A SLC38A2 PPP1R13B PPM1A TRMT5 ZEB2 SPAG9 BAZ1A STX2 NAMPTP1 CWC22 JADE2 VEZF1
INSR HNF1B ADAMTSL3 REV3L ZBBX TMEM243 RNF38 FOXA2 ATRN HSPD1 AKT3 KCTD10 YPEL2 CCDC58 KIFAP3 CUX1 CCNC KMT2C GNAQ ZFYVE21 FBXL2 MTMR12 AGR2 SIM1 PDIA5
FAM126A MAP3K8 CDYL2 NIPSNAP2 LGALSL MSRB3 DIS3L MGAT4A BRD10 RIT1 HMP19 MAGI3 ARFGEF1 KDM4C HOXB2 LYAR BBX ABRAXAS1 ERCC6L2 CRYZ ANLN C6orf120 NECTIN3 CXCR4 ASCL1
SOSTDC1 ZBTB21 CGGBP1 TSHZ1 CSMD1 BMP10 E2F4 ADGB TMEM271 ACVR2A SRPK2 NUSAP1 RIMS2 ZHX2 MPP4 AXIN1 HHEX PPP2R5C SAXO6 MITF NUP153 TLK1 CKAP5 SHOC2 P2RX5
ARHGEF39 AKAP1 PLK1 LATS1 APBB2 DCBLD2 RRBP1 TDRD15 ARHGAP5 CREB3L2 AUTS2 AEBP1 COL8A2 NR2C2 NEUROD6 CHL1 SNRPD1 DUSP7 ST7 NELFA RBM23 HOMER2 PAN3 LOC416086 MYO16
PCDH7 PCDH9 RPS6KA6 TPD52L2 SOUL RAP1B DIPK2A

Predicted targets, score 90 to 100 (153):
ABCC5 ADAM10 ADAMTSL1 ADNP AFF4 AKIP1 ANTXR1 AP1S3 ARID4B ASPM ATRNL1 BCL11A BCL6 BCL7A BMP7 BPTF CACNA1D CALN1 CCDC127 CCNA2 CDC42SE2 CDH11 CDKN1C CDYL CEMIP2
CFTR CHD1 COL13A1 COL4A1 COPS7B COQ8A CPLX1 CSMD2 CTDSPL2 CTHRC1 DAB1 DACH1 DCUN1D1 DEK DERL1 EFTUD2 EVC FAM169A FAM76B FBXO34 FIGN FOXO1 FUBP3 FZD6 GABPB1
GDNF GLCCI1 GLI2 GNB4 GPX8 GRAMD4 GRB10 GRHL2 GRK4 GRTP1 GTPBP1 HCFC2 HELB HNRNPU IER5L IL33R JMJD1C KATNAL1 KDM2B KIF26A KPNA4 KRAS KRIT1 L3MBTL3 LEO1
LOC770450 LRIG1 LRP12 LRP1B LRP6 LYPLA1 MAN1A1 MAST4 MBD5 MBNL1 MBTD1 MIER3 MKL2 MKX MLLT10 MYBL1 NAA25 NAV2 NEO1 NET1 NPAS3 NUDT21 OLFML2B PDE12 PDIA3
PDXP PHF2 PLPPR1 POLD2 PPARGC1A PPP1CC PPP1R12A PPP1R19L PPP3CA PREX2 PUM1 RAB10 RAB14 RAB3A RFC1 RNF139 RPL29 RXRA S1PR3 SAMSN1 SAT1 SERPINE2 SETBP1 SLAIN2 SLC20A2
SLC25A12 SLC30A7 SMARCC1 SMPX SNAPC1 SOX1 SOX3 SP3 SPRY2 STAG1 STRBP SUSD6 SYNGR3 TAF11 TANC2 TBC1D15 TCERG1L TCF7L2 TGM3 TOP2B TRIO TTBK2 U2SURP UHRF1 USP47
ZBTB43 ZBTB49 ZMIZ1

Transcript models since retired from RefSeq, score 80 or more (292):
XM_004935478 XM_004935624 XM_004936092 XM_004936093 XM_004936094 XM_004936095 XM_004936096 XM_004936099 XM_004936106 XM_004936444 XM_004936446 XM_004938282 XM_004939076 XM_004939667 XM_004940040 XM_004940041 XM_004940500 XM_004940501 XM_004940502 XM_004940505 XM_004940506 XM_004940510 XM_004941321 XM_004941525 XM_004941881
XM_004942813 XM_004943828 XM_004944286 XM_004945071 XM_004945565 XM_004945962 XM_004947099 XM_004947100 XM_004947102 XM_004947264 XM_004949410 XM_015275154 XM_015275234 XM_015275593 XM_015275648 XM_015275671 XM_015275870 XM_015275956 XM_015275979 XM_015276006 XM_015276240 XM_015276358 XM_015276750 XM_015276761 XM_015276895
XM_015276902 XM_015276904 XM_015276905 XM_015277356 XM_015277358 XM_015277531 XM_015277532 XM_015277581 XM_015277824 XM_015277872 XM_015278741 XM_015278744 XM_015278750 XM_015278755 XM_015278762 XM_015279048 XM_015279049 XM_015279050 XM_015279052 XM_015279053 XM_015279424 XM_015280086 XM_015280152 XM_015280154 XM_015280157
XM_015280165 XM_015280166 XM_015280167 XM_015280168 XM_015280169 XM_015280175 XM_015280177 XM_015280178 XM_015280179 XM_015280180 XM_015280182 XM_015280187 XM_015280341 XM_015280344 XM_015280480 XM_015280557 XM_015280558 XM_015280559 XM_015280560 XM_015280562 XM_015281144 XM_015281146 XM_015281222 XM_015281223 XM_015281224
XM_015281226 XM_015281227 XM_015281228 XM_015281229 XM_015281230 XM_015281261 XM_015281300 XM_015281400 XM_015281434 XM_015281439 XM_015281796 XM_015282021 XM_015282028 XM_015282030 XM_015282033 XM_015282331 XM_015282360 XM_015282693 XM_015282737 XM_015282838 XM_015282979 XM_015282980 XM_015283076 XM_015283162 XM_015283435
XM_015283984 XM_015284132 XM_015284133 XM_015284134 XM_015284135 XM_015284136 XM_015284337 XM_015284398 XM_015284526 XM_015284550 XM_015284551 XM_015284730 XM_015284937 XM_015284938 XM_015284939 XM_015284940 XM_015284941 XM_015284942 XM_015285456 XM_015285457 XM_015285458 XM_015285459 XM_015285478 XM_015285599 XM_015285721
XM_015285814 XM_015286092 XM_015286441 XM_015286464 XM_015286473 XM_015286485 XM_015286498 XM_015286507 XM_015286510 XM_015286547 XM_015286558 XM_015286578 XM_015286581 XM_015286584 XM_015286598 XM_015286607 XM_015286633 XM_015286643 XM_015286652 XM_015286657 XM_015286868 XM_015286928 XM_015287500 XM_015287594 XM_015287631
XM_015287771 XM_015287945 XM_015288100 XM_015288288 XM_015288290 XM_015288548 XM_015288554 XM_015288555 XM_015288556 XM_015288652 XM_015288654 XM_015288854 XM_015289489 XM_015289768 XM_015289771 XM_015289787 XM_015289876 XM_015289883 XM_015289884 XM_015290433 XM_015291191 XM_015291259 XM_015291362 XM_015291385 XM_015291444
XM_015291508 XM_015291758 XM_015291760 XM_015291850 XM_015291988 XM_015292114 XM_015292115 XM_015292235 XM_015292237 XM_015292238 XM_015292240 XM_015292241 XM_015292788 XM_015292975 XM_015292976 XM_015292977 XM_015292978 XM_015292979 XM_015292980 XM_015292981 XM_015292982 XM_015292983 XM_015292984 XM_015292985 XM_015292986
XM_015292988 XM_015292989 XM_015292990 XM_015292991 XM_015292992 XM_015292993 XM_015292994 XM_015292997 XM_015292999 XM_015293000 XM_015293002 XM_015293005 XM_015293116 XM_015293435 XM_015293465 XM_015293588 XM_015293589 XM_015293590 XM_015293981 XM_015294063 XM_015294137 XM_015294274 XM_015294275 XM_015294314 XM_015295360
XM_015295361 XM_015295365 XM_015295366 XM_015295367 XM_015295540 XM_015295541 XM_015295542 XM_015295543 XM_015295544 XM_015295547 XM_015295548 XM_015295632 XM_015295634 XM_015295638 XM_015295639 XM_015295784 XM_015295785 XM_015295787 XM_015295865 XM_015296408 XM_015296409 XM_015296484 XM_015296635 XM_015296636 XM_015296637
XM_015296639 XM_015296702 XM_015297371 XM_015297597 XM_015297802 XM_015299442 XM_015299443 XM_015301124 XM_015302578 XM_414141 XM_418494 XM_418864 XM_420402 XM_420680 XM_421333 XM_423746 XM_428938
